Organism: Homo sapiens
Source: Harmonizome dataset PFOCR Pathway Figure Associations 2023
Set type: pathway

Genes (10):
- IRS1 (insulin receptor substrate 1)
- MTOR (mechanistic target of rapamycin kinase)
- PDK1 (pyruvate dehydrogenase kinase 1)
- RHEB (Ras homolog, mTORC1 binding)
- RICTOR (RPTOR independent companion of MTOR complex 2)
- SMAD2 (SMAD family member 2)
- SMAD3 (SMAD family member 3)
- TGFB1 (transforming growth factor beta 1)
- TSC1 (TSC complex subunit 1)
- TSC2 (TSC complex subunit 2)

Gene list: PMC2587303__F1
mTOR inhibition as a Therapeutic Strategy in the Management of Urologic Malignancies (Pathway Figure Optical Character Recognition, )
Study: PMC2587303
Link: https://pfocr.wikipathways.org/figures/PMC2587303__F1.html
